# normal rDNA spacer replication fork barrier binding

Organism: Schizosaccharomyces pombe
Source: PomBase single-locus phenotype annotations

A molecular function phenotype in which occurrence of DNA binding at an rDNA spacer replication fork barrier by a gene product is normal (i.e. indistinguishable from wild type). The relevant gene product may be encoded by the mutated gene, or by a different gene.

Genes whose perturbation gives this phenotype (1):
- reb1 (RNA polymerase I transcription termination factor/ RNA polymerase II transcription factor Reb1): reb1-156-504 (partial_amino_acid_deletion, Not assayed or wild type, gel electrophoresis) PMID:18794373; reb1-146-418 (partial_amino_acid_deletion, Not assayed or wild type, gel electrophoresis) PMID:18794373; reb1-146-504 (partial_amino_acid_deletion, Not assayed or wild type, gel electrophoresis) PMID:18794373; 2 more

Identifier: FYPO:0007202
Synonyms: normal DNA binding at rDNA spacer replication fork barrier
Parent terms: is a normal DNA binding
